microRNA set: 3',5'-cyclic-nucleotide phosphodiesterase activity (GO:0004114)
Species: Mus musculus
Database: miEAA, GO Annotations indirect mature

microRNAs (8):
mmu-miR-1251-5p, mmu-miR-199a-5p, mmu-miR-23a-3p, mmu-miR-23b-3p, mmu-miR-297a-5p, mmu-miR-541-5p, mmu-miR-760-5p, mmu-miR-7b-5p
